microRNA set: negative regulation of neuroinflammatory response (GO:0150079)
Species: Mus musculus
Database: miEAA, GO Annotations mature

microRNAs (3):
mmu-miR-124-3p mmu-miR-195a-5p mmu-miR-26a-5p
